antisocial personality disorder
Saccharomyces cerevisiae S288C, Alliance of Genome Resources disease annotations

A personality disorder that involves a pervasive pattern of disregard for, and violation of, the rights of others that begins in childhood or early adolescence and continues into adulthood.

Identifier: DOID:10939
Synonyms: antisocial behavior; Antisocial Behavior Following Childhood Maltreatment, Susceptibility To; Antisocial Personalities; Antisocial Personality; Antisocial Personality Disorders; asocial personality
Parent terms: is a personality disorder
Evidence codes: IEA electronic annotation

Associated genes (1):
- STE6 (ATP-binding cassette a-factor transporter STE6): implicated via orthology, IEA based on ABCB1 (Hsa)
